Disease: meconium aspiration syndrome
Species: Rattus norvegicus
Database: Rat Genome Database disease ontology annotations
Description: A lung disease that is characterized by a newborn breathing in a mixture of meconium and amniotic fluid into the lungs around the time of delivery.
Identifier: DOID:11049
Synonyms: meconium aspiration; meconium inhalation; neonatal aspiration of meconium
Parent terms: is a syndrome; is a Lung Injury; is a Fetal Diseases; is a Infant, Newborn, Diseases; is a Respiration Disorders
Evidence codes: IEP expression pattern; IMP mutant phenotype; ISO sequence orthology; ISS sequence or structural similarity

Genes annotated directly (6):
- Agt (angiotensinogen): IEP PMID:14605247
- Agtr2 (angiotensin II receptor, type 2): treatment, IMP PMID:14605247
- Atf2 (activating transcription factor 2): ISS from MouseDO
- Nos2 (nitric oxide synthase 2): IEP PMID:12621123
- Ptgs2 (prostaglandin-endoperoxide synthase 2): IEP PMID:12621123
- Scgb1a1 (secretoglobin family 1A member 1): ISO PMID:21567110
